Organism: Homo sapiens
Source: Probes & Drugs

Targets (19):
- CAPN1 (calpain 1): biochemical pActivity 6.52
- HPN (hepsin): biochemical pActivity 7.21
- PLG (plasminogen): biochemical pActivity 5.92
- F2 (coagulation factor II, thrombin): biochemical pActivity 4.92
- TMPRSS6 (transmembrane serine protease 6): cellular pActivity 5.5
- KLKB1 (kallikrein B1): biochemical pActivity 4.4
- CTSL (cathepsin L): biochemical pActivity 8.39
- KLK8 (kallikrein related peptidase 8): inhibitor; covalent
- CTSK (cathepsin K): biochemical pActivity 7.62
- PRSS2 (serine protease 2): biochemical pActivity 6.22
- PRSS1 (serine protease 1): biochemical pActivity 6.22
- PRSS3 (serine protease 3): biochemical pActivity 6.22
- REP: inhibitor; covalent
- CAPN3 (calpain 3): inhibitor; covalent
- PMII: inhibitor
- CTSB (cathepsin B): biochemical pActivity 8.09
- ST14 (ST14 transmembrane serine protease matriptase): biochemical pActivity 6.16; cellular pActivity 5.72
- CTSH (cathepsin H): biochemical pActivity 5.04
- HGFAC (HGF activator): biochemical pActivity 6.73

Compound: LEUPEPTIN
